Relations of Homo sapiens PCDHGB4 in curated interaction databases, through Pathway Commons

PCDHGB4 interacts with ACVR2B (IntAct/BioGRID) [PMID 28514442]; AREL1 (IntAct/BioGRID) [PMID 28514442, 33961781]; ATP13A2 (IntAct/BioGRID) [PMID 28514442, 33961781]; ATP2A3 (IntAct/BioGRID) [PMID 28514442, 33961781]; BTN2A2 (IntAct/BioGRID) [PMID 28514442, 33961781]; C2CD2L (IntAct/BioGRID) [PMID 28514442, 33961781]; CBX6 (IntAct/BioGRID) [PMID 28514442, 33961781]; CELSR3 (IntAct/BioGRID) [PMID 28514442, 33961781]; CENPN (IntAct/BioGRID) [PMID 28514442, 33961781]; CYP51A1 (IntAct/BioGRID) [PMID 28514442, 33961781]; DAG1 (IntAct/BioGRID) [PMID 28514442, 33961781]; DAGLB (IntAct/BioGRID) [PMID 28514442, 33961781]; DHRS7 (IntAct/BioGRID) [PMID 28514442, 33961781]; DNMT3B (IntAct/BioGRID) [PMID 28514442, 33961781]; EIF2AK3 (IntAct/BioGRID) [PMID 28514442, 33961781]; EMILIN2 (IntAct/BioGRID) [PMID 28514442, 33961781]; EPHX1 (IntAct/BioGRID) [PMID 28514442, 33961781]; FAM171A2 (IntAct/BioGRID) [PMID 28514442, 33961781]; GHDC (IntAct/BioGRID) [PMID 28514442]; GRAMD1A (IntAct/BioGRID) [PMID 28514442, 33961781]; GRAMD1B (IntAct/BioGRID) [PMID 28514442, 33961781]; IL1RAP (IntAct/BioGRID) [PMID 28514442, 33961781]; LEMD3 (IntAct/BioGRID) [PMID 28514442]; LETM1 (IntAct/BioGRID) [PMID 28514442, 33961781]; LTBP1 (IntAct/BioGRID) [PMID 28514442, 33961781].
PCDHGB4 interacts with MARK3 (IntAct/BioGRID) [PMID 28514442]; OPA3 (IntAct/BioGRID) [PMID 28514442]; PCDH10 (IntAct/BioGRID) [PMID 28514442, 33961781]; PCDHGB1 (IntAct/BioGRID) [PMID 28514442, 33961781]; PCDHGB2 (BioGRID) [PMID 33961781]; PCDHGB3 (IntAct/BioGRID) [PMID 28514442, 33961781]; PCDHGB5 (IntAct/BioGRID) [PMID 28514442, 33961781]; PDZD8 (IntAct/BioGRID) [PMID 28514442, 33961781]; PIGA (IntAct/BioGRID) [PMID 28514442, 33961781]; POM121 (BioGRID) [PMID 33961781]; POM121C (BioGRID) [PMID 33961781]; POMT1 (IntAct/BioGRID) [PMID 28514442]; POP4 (IntAct/BioGRID) [PMID 28514442, 33961781]; PTPRD (IntAct/BioGRID) [PMID 28514442, 33961781]; PTPRK (IntAct/BioGRID) [PMID 28514442, 33961781]; PTPRU (IntAct/BioGRID) [PMID 28514442]; RETSAT (IntAct/BioGRID) [PMID 28514442, 33961781]; RNF149 (IntAct/BioGRID) [PMID 28514442, 33961781]; RPL23 (IntAct/BioGRID) [PMID 28514442, 33961781]; SAMD1 (IntAct/BioGRID) [PMID 28514442, 33961781]; SDCBP (IntAct/BioGRID) [PMID 28514442, 33961781]; SLC27A6 (IntAct/BioGRID) [PMID 28514442, 33961781]; SMPD2 (IntAct/BioGRID) [PMID 28514442, 33961781]; ST7L (IntAct/BioGRID) [PMID 28514442, 33961781]; TAB1 (IntAct/BioGRID) [PMID 28514442].
PCDHGB4 interacts with TMEM132A (IntAct/BioGRID) [PMID 28514442]; TMEM59L (IntAct/BioGRID) [PMID 28514442, 33961781]; TMEM63B (IntAct/BioGRID) [PMID 28514442, 33961781]; TOM1L1 (IntAct/BioGRID) [PMID 28514442, 33961781]; TPP2 (IntAct/BioGRID) [PMID 28514442, 33961781]; TYW1 (IntAct/BioGRID) [PMID 28514442, 33961781]; YIF1A (IntAct/BioGRID) [PMID 28514442, 33961781]; ZNF518A (IntAct/BioGRID) [PMID 28514442, 33961781].